Passer montanus: curated Gene Ontology annotations
Source: UniProt-GOA
Evidence codes: ISS sequence or structural similarity

response to heat (biological process, GO:0009408)
- A0A023PI52 (Glucocorticoid receptor): involved in, ISS

cytoplasm (cellular component, GO:0005737)
- A0A023PI52: located in, ISS

mitochondrial inner membrane (cellular component, GO:0005743)
- MT-CYB (Cytochrome b): located in, ISS

nucleus (cellular component, GO:0005634)
- A0A023PI52: located in, ISS
